TG(22:2(13Z,16Z)/20:3(5Z,8Z,11Z)/20:5(5Z,8Z,11Z,14Z,17Z))
Homo sapiens, Harmonizome dataset HMDB Metabolites of Enzymes

Link: http://www.hmdb.ca/metabolites/HMDB54467
Set type: metabolite
Association: protein-metabolite associations by manual literature curation
Measurement: association by literature curation

Genes (34):
APOE, CEL, MGLL, MOGAT1, MTTP, DGAT2, APOB, CD36, LIPC, APOC3, PLB1, PNPLA3, CPT1B, APOA4, LIPF, MOGAT2, CES1, LIPE, CETP, CPT2, PNLIPRP2, LIPG, LIPA, SLC27A1, APOA5,
APOA1, DGAT1, P4HB, MOGAT3, PNLIPRP1, LPL, PNLIP, CPT1A, PNPLA4
